Organism: Xenopus tropicalis
Source: Gene Ontology annotations
Aspect: molecular function
Evidence codes: IEA electronic annotation

Genes annotated directly (1):
- ears2 (glutamyl-tRNA synthetase 2, mitochondrial): enables, IEA

GO term: glutamate-tRNA(Gln) ligase activity
Catalysis of the reaction: tRNA(Glx) + L-glutamate + ATP = glutamyl-tRNA(Glx) + diphosphate + AMP.
Identifier: GO:0050561
Synonyms: glutamate-tRNAGln ligase activity
Parent terms: is a aminoacyl-tRNA ligase activity
